Organism: Homo sapiens
Source: Enrichr library Azimuth 2023
Set type: marker genes of a cell type
Resource: https://azimuth.hubmapconsortium.org/

Genes (9):
COL4A1 CALD1 PDGFRB IGFBP7 SPARC SPARCL1 COX4I2 GPX3 TPM2

Set: Lung V2 (HLCA)-ann Level 4-Pericytes
